Phosphatase Substrates from DEPOD
Organism: Homo sapiens
Source: Enrichr
Each entry lists substrates of a phosphatase.

PTPRZ1: NTRK1, ADD2, ARHGAP35
PTPRE: YES1, INSR, SRC, KCNB1, MAPK3, MAPK1, FYN
DUSP22: RBM39, MAPK8, STAT3, MAPK1, MBP, MAPK14
